mammillary body
Mus musculus, Alliance of Genome Resources curated wild-type expression

Identifier: EMAPA:35542
Parent terms: part of mammillary area
Child terms with annotated genes: lateral mammillary nucleus (7); medial mammillary nucleus (9); supramammillary nucleus (7); tuberomammillary nucleus (1)
Aspect: anatomical structure

Genes expressed here (49):
- Myf5 (myogenic factor 5): (TS28, knock-in reporter) PMID:10603349
- Kcnip3 (Kv channel interacting protein 3, calsenilin): (TS28, RNA in situ) PMID:16112838
- Neto2 (neuropilin (NRP) and tolloid (TLL)-like 2): (TS28, RNA in situ) PMID:15464227
- Podxl (podocalyxin-like): (TS28, RNA in situ) PMID:15661640; (TS27, RNA in situ) PMID:15661640
- Elmo2 (engulfment and cell motility 2): (TS28, RNA in situ) PMID:31521773
- Nrp1 (neuropilin 1): (TS28, immunohistochemistry) PMID:8748368
- Grm8 (glutamate receptor, metabotropic 8): (TS28, RNA in situ) PMID:7722646
- Wfs1 (wolframin ER transmembrane glycoprotein): (TS28, RNA in situ) PMID:24694561; (TS27, RNA in situ) PMID:24694561
- Pafah1b3 (platelet-activating factor acetylhydrolase, isoform 1b, subunit 3): (TS28, RNA in situ) PMID:22522921
- Fat3 (FAT atypical cadherin 3): (TS27, RNA in situ) PMID:17131403
- Plat (plasminogen activator, tissue): (TS27, RNA in situ) PMID:8801257
- Rcan1 (regulator of calcineurin 1): (TS28, RNA in situ) PMID:11231093
- Trerf1 (transcriptional regulating factor 1): (TS28, RNA in situ) PMID:12556907
- Nefm (neurofilament, medium polypeptide): (TS27, immunohistochemistry) PMID:16691566
- Pcp4 (Purkinje cell protein 4): (TS27, RNA in situ) PMID:12609609
- Ctnna2 (catenin alpha 2): (TS27, RNA in situ) PMID:16691566
- Gtf2ird1 (general transcription factor II I repeat domain-containing 1): (TS28, knock-in reporter) PMID:17239664
- Nexmif (neurite extension and migration factor): (TS27, RNA in situ) PMID:19524067; (TS28, RNA in situ) PMID:19524067
- Elmo3 (engulfment and cell motility 3): (TS28, RNA in situ) PMID:31521773
- Atp8a1 (ATPase phospholipid transporting 8A1): (TS28, RNA in situ) PMID:11015572
- Barhl2 (BarH like homeobox 2): (TS27, RNA in situ) PMID:14998930
- Flt3 (FMS-like tyrosine kinase 3): (TS28, RNA in situ) PMID:7917833
- Scrt2 (scratch family zinc finger 2): (TS27, RNA in situ) PMID:16773660
- Pafah1b1 (platelet-activating factor acetylhydrolase, isoform 1b, subunit 1): (TS28, RNA in situ) PMID:22522921
- Epha7 (Eph receptor A7): (TS27, immunohistochemistry) PMID:10640695
- Adgrv1 (adhesion G protein-coupled receptor V1): (TS28, RNA in situ) PMID:11606593
- Elmo1 (engulfment and cell motility 1): (TS28, RNA in situ) PMID:31521773
- Emx2 (empty spiracles homeobox 2): (TS28, immunohistochemistry) PMID:9831645
- Kcnip1 (Kv channel-interacting protein 1): (TS28, RNA in situ) PMID:16112838
- Rbfox3 (RNA binding protein, fox-1 homolog (C. elegans) 3): (TS27, immunohistochemistry) PMID:19524067
- Foxb1 (forkhead box B1): (TS27, RNA in situ) PMID:9118797
- Fgf14 (fibroblast growth factor 14): (TS28, RNA in situ) PMID:10644718
- Mecp2 (methyl CpG binding protein 2): (TS28, RNA in situ) PMID:15780747; (TS27, RNA in situ) PMID:15780747
- Sall3 (spalt like transcription factor 3): (TS28, RNA in situ) PMID:8798152
- Sv2a (synaptic vesicle glycoprotein 2a): (TS27, immunohistochemistry) PMID:23937191; (TS28, immunohistochemistry) PMID:23937191
- Ntrk2 (neurotrophic tyrosine kinase, receptor, type 2): (TS28, RNA in situ) PMID:2171894
- Lsamp (limbic system-associated membrane protein): (TS28, RNA in situ) PMID:24633737; (TS28, knock-in reporter) PMID:24633737
- Cdk14 (cyclin dependent kinase 14): (TS28, RNA in situ) PMID:9547506
- Scrt1 (scratch family zinc finger 1): (TS27, RNA in situ) PMID:16773660
- Ostf1 (osteoclast stimulating factor 1): (TS28, knock-in reporter) PMID:28936620
- Calb1 (calbindin 1): (TS27, immunohistochemistry) PMID:16691566
- Kcnip2 (Kv channel-interacting protein 2): (TS28, RNA in situ) PMID:16112838
- Galnt17 (polypeptide N-acetylgalactosaminyltransferase 17): (TS28, RNA in situ) PMID:7808217
- Rrp15 (ribosomal RNA processing 15 homolog): (TS28, RNA in situ) PMID:17163456
- Kcnip4 (Kv channel interacting protein 4): (TS28, RNA in situ) PMID:16112838
- Barhl1 (BarH like homeobox 1): (TS28, RNA in situ) PMID:10814725
- Bdnf (brain derived neurotrophic factor): (TS28, RNA in situ) PMID:18760367
- Adam11 (a disintegrin and metallopeptidase domain 11): (TS28, RNA in situ) PMID:12088751
- Cntn5 (contactin 5): (TS28, RNA in situ) PMID:28346043; (TS28, immunohistochemistry) PMID:28346043

Further genes annotated to more specific terms (14):
Plxna2, Cygb, Manf, Plxna3, Gzmk, Efna5, Usp8, Epha5, Mef2a, Plxna1, Hspb8, Rorb, Ankfn1, Bsg
